GO term: negative regulation of neuron remodeling
Species: Drosophila melanogaster
Database: Gene Ontology annotations
Description: Any process that stops, prevents or reduces the frequency, rate or extent of neuron remodeling.
Identifier: GO:1904800
Synonyms: down regulation of neuron remodeling; down regulation of neuronal remodeling; down-regulation of neuron remodeling; down-regulation of neuronal remodeling; downregulation of neuron remodeling; downregulation of neuronal remodeling
Parent terms: is a negative regulation of neuron maturation; is a regulation of neuron remodeling
Regulates: negatively regulates neuron remodeling
Aspect: biological process
Evidence codes: IMP mutant phenotype

Genes annotated directly (1):
- Fas2 (Fasciclin 2): involved in, IMP PMID:26586184
